Disease: autosomal dominant intellectual developmental disorder 56
Species: Homo sapiens
Database: Alliance of Genome Resources disease annotations
Description: An autosomal dominant intellectual developmental disorder that is characterized by global developmental delay, intellectual disability and in most cases hypotonia, delayed walking, poor fine motor skills, and poor or absent speech that has material basis in heterozygous mutation in the CLTC gene on chromosome 17q23.
Identifier: DOID:0080226
Synonyms: autosomal dominant mental retardation 56; CLTC-RELATED CONDITION; INTELLECTUAL DISABILITY, AUTOSOMAL DOMINANT 56; MRD56
Parent terms: is a autosomal dominant intellectual developmental disorder
Evidence codes: IAGP association of genotype and phenotype

Associated genes (1):
- CLTC (clathrin heavy chain): implicated, IAGP
